Organism: Mus musculus
Source: SMPDB, Enrichment Map gene sets
Note: members projected from human orthologs

Genes (15):
Alad Alas1 Blvra Cox10 Cox15 Cpox Fech Flvcr2 Ftmt Gusb Hmbs Hmox1 Ppox Urod Uros

Pathway: Porphyria Variegata (PV)
Identifier: SMP0000346
